LRRC57 (Homo sapiens): relations recorded in MSigDB transcription factor motif sets

LRRC57 has its expression controlled by ATF3; NFE2L1; NR3C1; PAX4; VSX1.